# PMC4271727-dddt-8-2555.pdf-9-NTRK1 NTRK1

Organism: Homo sapiens
Source: Enrichr library Rummagene kinases
Set type: gene sets mined from supplementary tables of open-access papers
Resource: https://rummagene.com/

Genes (10):
- ANXA3 (annexin A3)
- SULT2A1 (sulfotransferase family 2A member 1)
- CA12 (carbonic anhydrase 12)
- TP53 (tumor protein p53)
- BLVRB (biliverdin reductase B)
- CRAT (carnitine O-acetyltransferase)
- CASP8 (caspase 8)
- MAPK1 (mitogen-activated protein kinase 1)
- CA3 (carbonic anhydrase 3)
- ACAT1 (acetyl-CoA acetyltransferase 1)

Study: PMC4271727
